# Leukemia_Lee08_66genes

Organism: Homo sapiens
Source: GeneSigDB
Tissue: Leukemia
Study organism: Human
Platform: SAGE
Source paper: PMID 18931459, Table21

Table 2. Genes highly expressed in MM6 cells

Genes (55):
AL139099.1, CAPNS1, CCNB1IP1, CD82, CFD, CHST12, COX6B1, COX8A, COXFA4, CSTA, EEF1G, EEF2, EIF3K, FTH1, GAPDH, GPX4, HLA-E, HMGN2, MTRNR2L1, OAZ1, PPIA, PPIB, RPL10, RPL10A, RPL11,
RPL12, RPL13A, RPL17, RPL18A, RPL21, RPL23, RPL24, RPL27A, RPL29, RPL30-AS1, RPL32, RPL36, RPL37, RPL37A, RPL41, RPLP2, RPS15, RPS15A, RPS16, RPS24, RPS25, RPS27, RPS3, RPS3A, RPS4X,
RPS8, RPSA, TMEM245, TPT1, TUBA1B
